# MZF1 (myeloid zinc finger 1)

Organism: Homo sapiens
Source: ChEA3 tissue library, upper GI
Content: genes co-expressed with the factor in samples of this tissue

Co-expressed genes (300):
AP000662.9, FTOP1, SETP2, BNIP3P33, RP11-408E1.1, XCL1, PCDHAC2, TMPOP2, KIT, RP11-829H16.2, CH25H, RP1-6P5.2, RP11-763B22.11, AKR1C4, ALG5, SSTR3, RPL29P7, BTAF1, RP11-393N4.2, MTND1P32, CTC-435M10.3, PTP4A3, SLAMF6, BTBD18, AC008074.1,
EDN3, HTR1E, RPS4XP6, BMP5, TRAK1, GSDMD, BANF2, LRP10, SRRM2, DAB2IP, HS3ST2, VILL, KDM3A, GOLGA8O, GAK, ALDH1A2, ZNF730, RP11-409K15.1, LRBA, CYP2T1P, KIFC2, HSPE1P4, ZNRF2, P2RY14, WIPI1,
IQGAP2, TRPM4, PPFIA4, RP11-686D22.3, DDIT4, MLXIP, NPR3, AKR1A1, INPPL1, KIF26B, MYO18A, BMAL1, PLXNB1, SART1, RGN, ABR, PFKL, LLGL2, PCDHB5, PKD1P1, PTGS2, CEP170B, RP11-22C11.1, MAPK8IP3, NUP214,
LIME1, RP11-958N24.1, TUBGCP6, HDAC7, NBEAL2, RP11-101O6.2, ATP10A, HR, TST, GAL3ST4, ABCC3, FAM185BP, KLF3, HHEX, EPS8L2, ADGRG5, SNRNP70, RP11-1212A22.1, TBC1D13, UBR3, PRRC2A, MLLT6, TMSB4X, RP11-548K12.2, TNFRSF11A,
P4HA1, RP11-927P21.7, CDC42BPG, RNASE1, USP53, SLC24A3, SHROOM3, STAT6, SELPLG, WDR6, CD300LB, TNF, ZZEF1, RP11-119F7.3, PLEKHG6, SLC9A2, PCDHB16, GRAMD4, CAGE1, SLC46A3, TMEM259, ACADVL, CNOT12, JUNB, ZNF653,
DNM2, EPN1, PLXNB2, RP11-5A19.5, EVI2B, CAPN15, H2BC16P, TIFA, DOT1L, MINK1, AMPD3, CCR5, ANKRD30BL, ZBTB16, PNPLA7, FBXW5, ZBTB7B, SCB-64M4.1, REC8, CTC-563A5.4, CDC42BPB, STX11, PBXIP1, MYRF, OBSCN,
SPTBN4, IL4I1, ZNF117, ATP1B1, LENG8, CROCC, NUP43, QSOX1, BICDL2, ARHGEF10L, PSD, UNC5CL, SELENOO, EPS8L3, RALGAPA2, CTSD, ITGB7, IKBKB, PLAT, STXBP2, SLC4A4, EZR, GCN1, PI4KA, GSAP,
SCAP, LCN6, ARHGAP27, DUSP1, KIF12, PER1, RAB11FIP1P1, TRAPPC10, USP19, SLC29A1, RASSF5, SIN3B, STARD10, ENTPD6, RAPGEFL1, MYH14, CLUH, SLC26A6, DTX2P1, TNFSF13, FPR1, GMDS, HSPB1, EML2, SLA,
RP11-314N13.10, SPACA4, MRPS36P1, USP35, ANO8, DIRC3, FZD5, ADCY6, AC114812.5, DNAJB3P, CYBC1, ELMO3, WDFY4, GPR171, OSBPL7, CSF1R, ESRRA, ZAP70, GALNT12, ABCA7, FCGBP, LYVE1, SOX8, NOXA1, HSF4,
RABGGTA, DPP10, MAN2C1, RP11-974F13.5, HMGCS2, RP11-514P8.6, FAM135A, FOLR2, NRM, ADCYAP1R1, LDHD, C17orf100, TNFRSF14, VSIG2, DGKQ, RP11-368M16.6, SCNN1A, TMEM129, RP11-157G21.2, SLITRK3, AJM1, MST1R, RP3-522J7.5, UGT1A4, GPT2,
HPGDS, ELOBP2, CKB, CDCA4P4, PKD1, TFEC, LTC4S, NOX1, HLA-DPB2, UPRT, FOSL2, ZNF592, TSC2, RCSD1, MIR1199, BAIAP2L2, MICAL1, PLCB3, ATP2A3, ZNF687, FCSK, IL15RA, ABCB6, ARHGAP25, SOWAHA,
MYO1D, TNIP2, RBM17P4, ERN2, ARHGAP40, AC005517.3, NUDT8, DDX17, ARHGEF16, ZC3HAV1L, CHAD, KAT2B, ZFHX3, ITPR3, MVP, MIGA2, CORO1A, COL19A1, GLUL, RNF213, UBE2E1, IL10RA, ATF5, HSPG2, INF2
